# Low-set ears (part 2 of 3)

Organism: Homo sapiens
Source: Human Phenotype Ontology gene annotations

Upper insertion of the ear to the scalp below an imaginary horizontal line drawn between the inner canthi of the eye and extending posteriorly to the ear.

Genes with this phenotype in their diseases, continued:
- GAD1: developmental and epileptic encephalopathy 89 (OMIM:619124, 2/11)
- GALNT2: congenital disorder of glycosylation, type iit (OMIM:618885, 7/7)
- GATA1: Diamond-Blackfan anemia (ORPHA:124, very rare)
- GATA4: 8p23.1 microdeletion syndrome (ORPHA:251071, frequent)
- GBA1: Gaucher disease perinatal lethal (OMIM:608013)
- GFRA1: Renal agenesis, bilateral (ORPHA:1848, very frequent)
- GINS3: Meier-Gorlin syndrome 9 (OMIM:621512, 1/1)
- GJA1: oculodentodigital dysplasia, autosomal recessive (OMIM:257850)
- GJA5: chromosome 1q21.1 deletion syndrome (OMIM:612474, 1/21)
- GJA8: chromosome 1q21.1 deletion syndrome (OMIM:612474, 1/21)
- GK: inborn glycerol kinase deficiency (OMIM:307030)
- GLB1: GM1 gangliosidosis type 1 (ORPHA:79255, occasional)
- GLE1: lethal arthrogryposis-anterior horn cell disease syndrome (OMIM:611890)
- GLIS3: neonatal diabetes mellitus with congenital hypothyroidism (OMIM:610199)
- GLUL: congenital brain dysgenesis due to glutamine synthetase deficiency (OMIM:610015, 2/2)
- GMNN: Ear-patella-short stature syndrome (ORPHA:2554, frequent)
- GNAI3: auriculocondylar syndrome 1 (OMIM:602483)
- GNB2 (G protein subunit beta 2): neurodevelopmental disorder with hypotonia and dysmorphic facies (OMIM:619503, 2/12)
- GNE: Sialuria (ORPHA:3166, very frequent); sialuria (OMIM:269921)
- GNPTAB: mucolipidosis type III, alpha/beta (OMIM:252600, 1/1)
- GNS: mucopolysaccharidosis type 3D (OMIM:252940, 1/3)
- GON4L: Li-Takada-Miyake syndrome (OMIM:621212, 2/3)
- GP1BB: 22q11.2 deletion syndrome (ORPHA:567, very frequent)
- GPC4: Keipert syndrome (OMIM:301026, 5/9)
- GPC6: Autosomal recessive omodysplasia (ORPHA:93329, very frequent)
- GPKOW: Lethal intrauterine growth restriction-cortical malformation-congenital contractures syndrome (ORPHA:2570, frequent)
- GPT2: glutamate pyruvate transaminase 2 deficiency (OMIM:616281, 1/3); Postnatal microcephaly-infantile hypotonia-spastic diplegia-dysarthria-intellectual disability syndrome (ORPHA:477673, frequent)
- GREB1L: Renal agenesis, bilateral (ORPHA:1848, very frequent)
- GRIP1: Fraser syndrome 3 (OMIM:617667, 1/1)
- GTF2H5: trichothiodystrophy 3, photosensitive (OMIM:616395, 1/1)
- GTF3C3: neurodevelopmental disorder with dysmorphic facies, brain anomalies, and seizures (OMIM:621201, 1/12)
- GTPBP2: Jaberi-Elahi syndrome (OMIM:617988, 1/1)
- H3-3A: Bryant-Li-Bhoj neurodevelopmental syndrome 1 (OMIM:619720, 7/33)
- H4C3: Tessadori-van Haaften neurodevelopmental syndrome 1 (OMIM:619758, 1/3)
- H4C5: Tessadori-Van Haaften neurodevelopmental syndrome 3 (OMIM:619950, 2/17)
- H4C9: Tessadori-Van Haaften neurodevelopmental syndrome 4 (OMIM:619951, 1/3)
- HDAC6: X-linked dominant chondrodysplasia, Chassaing-Lacombe type (ORPHA:163966, very frequent); X-linked dominant chondrodysplasia, Chassaing-Lacombe type (OMIM:300863)
- HEATR3: Diamond-Blackfan anemia (ORPHA:124, very rare); Diamond-Blackfan anemia 21 (OMIM:620072, 2/6)
- HELLS: ICF syndrome (ORPHA:2268, occasional)
- HERC1: macrocephaly, dysmorphic facies, and psychomotor retardation (OMIM:617011)
- HIRA: 22q11.2 deletion syndrome (ORPHA:567, very frequent)
- HMGA2: Silver-Russell syndrome due to a point mutation (ORPHA:397590, frequent)
- HMX1: oculoauricular syndrome (OMIM:612109, 2/2)
- HNRNPH1: neurodevelopmental disorder with craniofacial dysmorphism and skeletal defects (OMIM:620083, 1/1)
- HOXB1: facial paresis, hereditary congenital, 3 (OMIM:614744, 3/3)
- HRAS: Costello syndrome (OMIM:218040)
- HS2ST1: neurofacioskeletal syndrome with or without renal agenesis (OMIM:619194, 3/4)
- HS6ST2: Paganini-Miozzo syndrome (OMIM:301025, 2/2)
- HSD17B4: d-bifunctional protein deficiency (OMIM:261515, 52/77)
- HSPG2: Dyssegmental dysplasia, Silverman-Handmaker type (ORPHA:1865, occasional); Schwartz-Jampel syndrome type 1 (OMIM:255800, 2/3)
- HUWE1: intellectual developmental disorder, X-linked, syndromic, Turner type (OMIM:309590, 7/19)
- HYAL2: Muggenthaler-Chowdhury-Chioza syndrome (OMIM:621063, 3/7)
- HYLS1: hydrolethalus syndrome 1 (OMIM:236680, 36/56); Isolated Joubert syndrome (ORPHA:475, occasional); Hydrolethalus (ORPHA:2189, frequent)
- IFIH1: Aicardi-Goutières syndrome (ORPHA:51, occasional)
- IFT122: cranioectodermal dysplasia 1 (OMIM:218330, 2/2)
- IFT140 (intraflagellar transport 140): short-rib thoracic dysplasia 9 with or without polydactyly (OMIM:266920, 2/3); Cranioectodermal dysplasia 5 (OMIM:621180, 3/3)
- IFT52 (intraflagellar transport 52): short-rib thoracic dysplasia 16 with or without polydactyly (OMIM:617102, 1/1)
- IFT56: biliary, renal, neurologic, and skeletal syndrome (OMIM:619534, 1/1)
- IFT74: Isolated Joubert syndrome (ORPHA:475, occasional)
- IFT81: short-rib thoracic dysplasia 19 with or without polydactyly (OMIM:617895, 1/2)
- IGBP1: Corpus callosum agenesis-intellectual disability-coloboma-micrognathia syndrome (ORPHA:52055, very frequent); corpus callosum, agenesis of, with impaired intellectual development, ocular coloboma, and micrognathia (OMIM:300472, 2/2)
- IGF1R: growth delay due to insulin-like growth factor I resistance (OMIM:270450)
- IGF2: Silver-Russell syndrome 3 (OMIM:616489, 2/4); Silver-Russell syndrome due to a point mutation (ORPHA:397590, frequent)
- IL6ST: immunodeficiency 94 with autoinflammation and dysmorphic facies (OMIM:619750, 1/1)
- INPP4A: neurodevelopmental disorder with growth impairment, quadriparesis, and poor or absent speech (OMIM:621354, 1/1)
- INPP5E: Joubert syndrome 1 (OMIM:213300, 1/1); Joubert syndrome with hepatic defect (ORPHA:1454, occasional); Isolated Joubert syndrome (ORPHA:475, occasional)
- INPPL1: opsismodysplasia (OMIM:258480, 1/6)
- INSR: Donohue syndrome (OMIM:246200); Donohue syndrome (ORPHA:508, occasional)
- INTS1: neurodevelopmental disorder with cataracts, poor growth, and dysmorphic facies (OMIM:618571, 2/5)
- INTS11: neurodevelopmental disorder with motor and language delay, ocular defects, and brain abnormalities (OMIM:620428, 1/1)
- INTU (inturned planar cell polarity protein): short-rib thoracic dysplasia 20 with polydactyly (OMIM:617925, 2/2); orofaciodigital syndrome 17 (OMIM:617926, 1/1)
- IPO8: VISS syndrome (OMIM:619472, 1/9)
- IREB2: neurodegeneration, early-onset, with choreoathetoid movements and microcytic anemia (OMIM:618451, 1/1)
- IRX5: craniofacial dysplasia - osteopenia syndrome (OMIM:611174, 6/6)
- ITCH: syndromic multisystem autoimmune disease due to ITCH deficiency (OMIM:613385, 1/1)
- ITGA8: Renal agenesis, bilateral (ORPHA:1848, very frequent); renal hypodysplasia/aplasia 1 (OMIM:191830)
- JAG1: Alagille syndrome due to a JAG1 point mutation (OMIM:118450, 1/1)
- JARID2: developmental delay with variable intellectual disability and dysmorphic facies (OMIM:620098, 1/16)
- JMJD1C: 22q11.2 deletion syndrome (ORPHA:567, very frequent)
- KAT5: neurodevelopmental disorder with dysmorphic facies, sleep disturbance, and brain abnormalities (OMIM:619103, 1/3)
- KAT6A: autosomal dominant intellectual disability-craniofacial anomalies-cardiac defects syndrome (OMIM:616268, 4/5)
- KAT6B: Genitopatellar syndrome (ORPHA:85201, frequent); blepharophimosis - intellectual disability syndrome, SBBYS type (OMIM:603736); Blepharophimosis-intellectual disability syndrome, SBBYS type (ORPHA:3047, very frequent)
- KAT8: Li-Ghorbani-Weisz-Hubshman syndrome (OMIM:618974, 3/9)
- KATNB1: Lissencephaly syndrome, Norman-Roberts type (ORPHA:89844, frequent)
- KATNIP (katanin interacting protein): Isolated Joubert syndrome (ORPHA:475, occasional)
- KCNH1: Zimmermann-Laband syndrome 1 (OMIM:135500, 1/6)
- KCNJ2: Andersen-Tawil syndrome (OMIM:170390); Andersen-Tawil syndrome (ORPHA:37553, occasional)
- KCNJ5: Andersen-Tawil syndrome (ORPHA:37553, occasional)
- KCNK4: facial dysmorphism, hypertrichosis, epilepsy, intellectual/developmental delay, and gingival overgrowth syndrome (OMIM:618381, 2/3)
- KCTD1: scalp-ear-nipple syndrome (OMIM:181270, 2/12)
- KDM2B: neurodevelopmental disorder with congenital cardiac defects and variable renal and ocular abnormalities (OMIM:621474, 1/1)
- KDM4B: intellectual developmental disorder, autosomal dominant 65 (OMIM:619320, 1/9)
- KDM5A: El Hayek-Chahrour neurodevelopmental disorder (OMIM:620820, 2/9)
- KDM6A (lysine demethylase 6A): Kabuki syndrome 1 (OMIM:147920, 3/6); Kabuki syndrome 2 (OMIM:300867, 1/4)
- KIAA0586: short-rib thoracic dysplasia 14 with polydactyly (OMIM:616546, 1/8); Joubert syndrome with Jeune asphyxiating thoracic dystrophy (ORPHA:397715, occasional); Isolated Joubert syndrome (ORPHA:475, occasional)
- KIAA0753: Joubert syndrome 38 (OMIM:619476, 1/2); short-rib thoracic dysplasia 21 without polydactyly (OMIM:619479, 2/4); Isolated Joubert syndrome (ORPHA:475, occasional); 1 more
- KIF14: lethal fetal cerebrorenogenitourinary agenesis/hypoplasia syndrome (OMIM:616258, 1/2)
- KIF15: 21q22.11q22.12 microdeletion syndrome (ORPHA:261323, occasional)
- KIF26A: cortical dysplasia, complex, with other brain malformations 11 (OMIM:620156, 1/4)
- KIF7: Hydrolethalus (ORPHA:2189, frequent); acrocallosal syndrome (OMIM:200990); Macrocephaly with Multiple Epiphyseal Dysplasia and Distinctive Facies (OMIM:607131, 5/5)
- KIFBP: Goldberg-Shprintzen syndrome (OMIM:609460)
- KLHL40: Severe congenital nemaline myopathy (ORPHA:171430, occasional)
- KLHL41: Intermediate nemaline myopathy (ORPHA:171433, occasional); Severe congenital nemaline myopathy (ORPHA:171430, occasional)
- KMT2A: Wiedemann-Steiner syndrome (ORPHA:319182, occasional); Wiedemann-Steiner syndrome (OMIM:605130)
- KMT2D: Kabuki syndrome 1 (OMIM:147920, 3/6); choanal atresia-athelia-hypothyroidism-delayed puberty-short stature syndrome (OMIM:620186, 2/9)
- KRAS: cardiofaciocutaneous syndrome 2 (OMIM:615278); cardiofaciocutaneous syndrome 1 (OMIM:115150, 19/20); Noonan syndrome 3 (OMIM:609942, 6/9)
- KYNU: vertebral, cardiac, renal, and limb defects syndrome 2 (OMIM:617661, 1/2)
- LARGE1: muscular dystrophy-dystroglycanopathy (congenital with brain and eye anomalies), type A1 (OMIM:236670, 1/2); Walker-Warburg syndrome (ORPHA:899, occasional)
- LARP7: microcephalic primordial dwarfism, Alazami type (OMIM:615071, 6/9); Alazami syndrome (ORPHA:319671, frequent)
- LBR: Greenberg dysplasia (OMIM:215140, 11/13)
- LETM1: neurodegeneration, childhood-onset, with multisystem involvement due to mitochondrial dysfunction (OMIM:620089, 1/18)
- LIFR: Stüve-Wiedemann syndrome 1 (OMIM:601559, 6/6)
- LMBRD1: methylmalonic aciduria and homocystinuria type cblF (OMIM:277380)
- LMNA: Restrictive dermopathy (ORPHA:1662, very frequent)
- LMOD3: Severe congenital nemaline myopathy (ORPHA:171430, occasional)
- LMX1B: 9q33.3q34.11 microdeletion syndrome (ORPHA:495818, occasional)
- LRP2: Donnai-Barrow syndrome (OMIM:222448, frequent)
- LRPPRC: congenital lactic acidosis, Saguenay-Lac-Saint-Jean type (OMIM:220111, 1/10)
- LRRC7: autosomal dominant intellectual developmental disorder 77 (OMIM:621415, 1/17)
- LRRC8A: agammaglobulinemia 5, autosomal dominant (OMIM:613506)
- LSM11: Aicardi-Goutières syndrome (ORPHA:51, occasional)
- LZTR1: Noonan syndrome 10 (OMIM:616564, 7/7); Noonan syndrome 2 (OMIM:605275, 20/23)
- MAB21L1: Cerebello-oculo-facio-genital syndrome (ORPHA:495875, frequent); cerebellar, ocular, craniofacial, and genital syndrome (OMIM:618479)
- MACF1 (microtubule actin crosslinking factor 1): lissencephaly 9 with complex brainstem malformation (OMIM:618325, 1/9)
- MADD (MAP kinase activating death domain): deeah syndrome (OMIM:619004, 3/12)
- MAF: Aymé-Gripp syndrome (ORPHA:1272, frequent); Ayme-Gripp syndrome (OMIM:601088)
- MAGEL2: Schaaf-Yang syndrome (OMIM:615547)
- MAN1B1: MAN1B1-CDG (ORPHA:397941, frequent); Rafiq syndrome (OMIM:614202, 8/15)
- MAP2K1: cardiofaciocutaneous syndrome 1 (OMIM:115150, 19/20); Noonan syndrome 1 (OMIM:163950, 96/137)
- MAP2K2: cardiofaciocutaneous syndrome 1 (OMIM:115150, 19/20)
- MAP3K7: cardiospondylocarpofacial syndrome (OMIM:157800, 1/1); frontometaphyseal dysplasia 2 (OMIM:617137, occasional)
- MAPK1: Noonan syndrome 13 (OMIM:619087, 3/7)
- MAPRE2: skin creases, congenital symmetric circumferential, 2 (OMIM:616734, 3/4)
- MARK2: autosomal dominant intellectual developmental disorder 76 (OMIM:621285, 2/13)
- MARS1: spastic paraplegia 70, autosomal recessive (OMIM:620323, 2/2)
- MARS2: combined oxidative phosphorylation defect type 25 (OMIM:616430, 2/2)
- MASP1: 3MC syndrome (ORPHA:293843, occasional)
- MAU2 (MAU2 sister chromatid cohesion factor): Cornelia de Lange syndrome 7 (OMIM:621570, 3/19)
- MBD5: intellectual developmental disorder, autosomal dominant 1 (OMIM:156200)
- MBTPS2: BRESEK syndrome (ORPHA:85284, very frequent)
- MCM5: Meier-Gorlin syndrome 8 (OMIM:617564, 1/1)
- MCTP2: Distal deletion 15q syndrome (ORPHA:1596, frequent)
- MDGA2: developmental and epileptic encephalopathy 122 (OMIM:621608, 8/8)
- MECP2: intellectual developmental disorder, X-linked, syndromic, Lubs type (OMIM:300260)
- MED12: Lujan-Fryns syndrome (ORPHA:776, occasional); intellectual developmental disorder, X-linked, syndromic, Lujan-Fryns type (OMIM:309520); blepharophimosis - intellectual disability syndrome, MKB type (OMIM:300895, 2/5)
- MED13L: cardiac anomalies - developmental delay - facial dysmorphism syndrome (OMIM:616789); Developmental delay-facial dysmorphism syndrome due to MED13L deficiency (ORPHA:369891, frequent)
- MED16: Guillouet-Gordon syndrome (OMIM:621220, 6/20)
- MED25: Basel-Vanagaite-Smirin-Yosef syndrome (ORPHA:464738, occasional); congenital cataract-microcephaly-nevus flammeus simplex-severe intellectual disability syndrome (OMIM:616449, 1/5)
- MED27 (mediator complex subunit 27): neurodevelopmental disorder with spasticity, cataracts, and cerebellar hypoplasia (OMIM:619286, 1/14)
- MEF2C (myocyte enhancer factor 2C): neurodevelopmental disorder with hypotonia, stereotypic hand movements, and impaired language (OMIM:613443)
- MEGF8: MEGF8-related Carpenter syndrome (OMIM:614976, 3/5)
- MEIS2: Cleft palate-congenital heart defect-intellectual disability syndrome due to 15q14 microdeletion (ORPHA:261190, occasional); cardiac malformation, cleft lip/palate, microcephaly, and digital anomalies (OMIM:600987)
- MESD: osteogenesis imperfecta, type 20 (OMIM:618644, 1/5)
- MGAT2: MGAT2-congenital disorder of glycosylation (OMIM:212066, 1/3)
- MID1: Opitz GBBB syndrome (ORPHA:2745, occasional); X-linked Opitz G/BBB syndrome (OMIM:300000, 2/7)
- MINPP1: pontocerebellar hypoplasia, type 16 (OMIM:619527, 2/8)
- MKS1: Isolated Joubert syndrome (ORPHA:475, occasional); Meckel syndrome, type 1 (OMIM:249000)
- MMACHC: Methylmalonic acidemia with homocystinuria, type cblC (ORPHA:79282, very rare); methylmalonic aciduria and homocystinuria type cblC (OMIM:277400)
- MN1 (MN1 proto-oncogene, transcriptional regulator): CEBALID syndrome (OMIM:618774, 3/3)
- MRAS: Noonan syndrome 11 (OMIM:618499, 3/3)
- MRPL12: combined oxidative phosphorylation deficiency 45 (OMIM:618951, 1/1)
- MRPS14: combined oxidative phosphorylation deficiency 38 (OMIM:618378, 1/1)
- MRPS16: combined oxidative phosphorylation defect type 2 (OMIM:610498, 1/1)
- MRPS2 (mitochondrial ribosomal protein S2): combined oxidative phosphorylation deficiency 36 (OMIM:617950, 1/2)
- MRPS22: hypotonia with lactic acidemia and hyperammonemia (OMIM:611719)
- MRPS28: combined oxidative phosphorylation deficiency 47 (OMIM:618958, 1/1)
- MSL2: Karayol-Borroto-Haghshenas neurodevelopmental syndrome (OMIM:620985, 7/27)
- MSL3: Basilicata-Akhtar syndrome (OMIM:301032, 6/16)
- MTHFR: Isolated exencephaly (ORPHA:563612, occasional)
- MUSK: fetal akinesia deformation sequence 1 (OMIM:208150, 8/12)
- MVK: mevalonic aciduria (OMIM:610377)
- MYCN: Feingold syndrome type 1 (OMIM:164280); Megalencephaly-Polydactyly Syndrome (OMIM:620748, 1/2)
- MYH3: Autosomal recessive multiple pterygium syndrome (ORPHA:2990, frequent); contractures, pterygia, and spondylocarpotarsal fusion syndrome 1A (OMIM:178110, 5/9); Freeman-Sheldon syndrome (OMIM:193700, 1/1)
- MYMX: Carey-Fineman-Ziter syndrome 2 (OMIM:619941, 1/2)
- MYO18B: Klippel-Feil anomaly-myopathy-facial dysmorphism syndrome (OMIM:616549, 1/2)
- MYOD1: myopathy, congenital, with diaphragmatic defects, respiratory insufficiency, and dysmorphic facies (OMIM:618975, 1/1)
- MYSM1: bone marrow failure syndrome 4 (OMIM:618116)
- NAA10: microphthalmia, syndromic 1 (OMIM:309800); Ogden syndrome (OMIM:300855); Ogden syndrome (ORPHA:276432, occasional)
- NAA20: intellectual developmental disorder, autosomal recessive 73 (OMIM:619717, 1/5)
- NAA60: basal ganglia calcification, idiopathic, 9, autosomal recessive (OMIM:620786, 1/10)
- NAA80: auroneurodental syndrome (OMIM:620830, 2/2)
- NALCN: hypotonia, infantile, with psychomotor retardation and characteristic facies 1 (OMIM:615419, 2/2); Congenital limbs-face contractures-hypotonia-developmental delay syndrome (ORPHA:562528, occasional)
- NARS1: neurodevelopmental disorder with microcephaly, impaired language, epilepsy, and gait abnormalities (OMIM:619092, 2/8)
- NDE1: Lissencephaly syndrome, Norman-Roberts type (ORPHA:89844, frequent)
- NEB: nemaline myopathy 2 (OMIM:256030); Intermediate nemaline myopathy (ORPHA:171433, occasional); Severe congenital nemaline myopathy (ORPHA:171430, occasional)
- NECTIN1: cleft lip/palate-ectodermal dysplasia syndrome (OMIM:225060, 1/1)
- NEK9: NEK9-related lethal skeletal dysplasia (OMIM:617022, 1/4)
- NEU1: Congenital sialidosis type 2 (ORPHA:93400, frequent); Juvenile sialidosis type 2 (ORPHA:93399, occasional)
- NF1: 17q11 microdeletion syndrome (ORPHA:97685, very rare); Watson syndrome (OMIM:193520, 3/3); neurofibromatosis-Noonan syndrome (OMIM:601321, 22/22); 1 more
- NFIA: brain malformations with or without urinary tract defects (OMIM:613735)
- NFIX: Marshall-Smith syndrome (OMIM:602535, 10/18); 19p13.3 microduplication syndrome (ORPHA:447980, frequent)
- NGLY1: congenital disorder of deglycosylation 1 (OMIM:615273, 1/4)
- NIPBL: Cornelia de Lange syndrome 1 (OMIM:122470, 9/19)
- NOTCH2: acroosteolysis dominant type (OMIM:102500, 9/9); Hajdu-Cheney syndrome (ORPHA:955, occasional)
- NOTCH3: lateral meningocele syndrome (OMIM:130720, 6/6); Lateral meningocele syndrome (ORPHA:2789, very frequent)
- NRAS: Noonan syndrome 6 (OMIM:613224, 14/14)
- NSD1 (nuclear receptor binding SET domain protein 1): Sotos syndrome (OMIM:117550, 1/1)
- NSRP1: neurodevelopmental disorder with spasticity, seizures, and brain abnormalities (OMIM:620001, 1/6)
- NSUN6: intellectual developmental disorder, autosomal recessive 82 (OMIM:620779, 1/3)
- NTNG2: neurodevelopmental disorder with behavioral abnormalities, absent speech, and hypotonia (OMIM:618718, 2/16)
- NUP188: sandestig-stefanova syndrome (OMIM:618804, 2/2)
- NUP88: fetal akinesia deformation sequence 4 (OMIM:618393, 3/3)
- NXN: robinow syndrome, autosomal recessive 2 (OMIM:618529, 1/3)
- OCLN: pseudo-TORCH syndrome 1 (OMIM:251290)
- OFD1: orofaciodigital syndrome I (OMIM:311200); Isolated Joubert syndrome (ORPHA:475, occasional); Joubert syndrome 10 (OMIM:300804, 2/2); 1 more
- OGT: intellectual developmental disorder, X-linked 106 (OMIM:300997, 2/2)
- ORC1: Meier-Gorlin syndrome 1 (OMIM:224690, 4/4); Ear-patella-short stature syndrome (ORPHA:2554, frequent)
- ORC4: Ear-patella-short stature syndrome (ORPHA:2554, frequent)
- ORC6: Ear-patella-short stature syndrome (ORPHA:2554, frequent); Meier-Gorlin syndrome 3 (OMIM:613803)
- OSGEP: Galloway-Mowat syndrome 3 (OMIM:617729)
- OTUD5: multiple congenital anomalies-neurodevelopmental syndrome, X-linked (OMIM:301056, 4/7)
- OTUD6B: intellectual developmental disorder with dysmorphic facies, seizures, and distal limb anomalies (OMIM:617452); Early-onset seizures-distal limb anomalies-facial dysmorphism-global developmental delay syndrome (ORPHA:505237, frequent)
- PACS1: Schuurs-Hoeijmakers syndrome (OMIM:615009); Schuurs-Hoeijmakers syndrome (ORPHA:329224, frequent)
- PAFAH1B1: 17p13.3 microduplication syndrome (ORPHA:217385, frequent)
- PAICS: PHOSPHORIBOSYLAMINOIMIDAZOLE CARBOXYLASE DEFICIENCY (OMIM:619859, 2/2)
- PAM16 (presequence translocase associated motor 16): autosomal recessive spondylometaphyseal dysplasia, Megarbane type (OMIM:613320)
- PAN2: developmental delay with variable cardiac and renal congenital anomalies and dysmorphic facies (OMIM:621384, 4/6)
- PAX1: otofaciocervical syndrome 2 (OMIM:615560, 4/4)
- PAX7: myopathy, congenital, progressive, with scoliosis (OMIM:618578, 1/5)
- PBX1: congenital anomalies of kidney and urinary tract syndrome with or without hearing loss, abnormal ears, or developmental delay (OMIM:617641)
- PCDHGC4: neurodevelopmental disorder with poor growth and skeletal anomalies (OMIM:619880, 1/19)
- PCGF2: turnpenny-fry syndrome (OMIM:618371, 10/13)
- PCLO: pontocerebellar hypoplasia type 3 (OMIM:608027)
- PCNT: Microcephalic osteodysplastic primordial dwarfism type II (ORPHA:2637, frequent)
- PDE6D: Isolated Joubert syndrome (ORPHA:475, occasional)
- PDZD8: intellectual developmental disorder with autism and dysmorphic facies (OMIM:620021, 1/4)
- PEX1: peroxisome biogenesis disorder 1A (Zellweger) (OMIM:214100, 2/2)
- PEX10: peroxisome biogenesis disorder 6A (Zellweger) (OMIM:614870, 1/1)
- PEX12: peroxisome biogenesis disorder 3A (Zellweger) (OMIM:614859, 1/1)
- PEX2: peroxisome biogenesis disorder 5A (Zellweger) (OMIM:614866)
- PEX26 (peroxisomal biogenesis factor 26): peroxisome biogenesis disorder 7A (Zellweger) (OMIM:614872, 1/1)
- PEX3: peroxisome biogenesis disorder 10B (OMIM:617370, 1/1)
- PEX5: peroxisome biogenesis disorder 2B (OMIM:202370)
- PHACTR1: developmental and epileptic encephalopathy, 70 (OMIM:618298, 1/2)
- PHGDH: Neu-Laxova syndrome 1 (OMIM:256520, 1/3)
- PHOX2B (paired like homeobox 2B): central hypoventilation syndrome, congenital, 1, with or without Hirschsprung disease (OMIM:209880)
- PIBF1 (progesterone immunomodulatory binding factor 1): Isolated Joubert syndrome (ORPHA:475, occasional)
- PIEZO2: Marden-Walker syndrome (OMIM:248700); Marden-Walker syndrome (ORPHA:2461, very frequent)
- PIGB (phosphatidylinositol glycan anchor biosynthesis class B): developmental and epileptic encephalopathy, 80 (OMIM:618580, 3/14)
- PIGN (phosphatidylinositol glycan anchor biosynthesis class N): multiple congenital anomalies-hypotonia-seizures syndrome 1 (OMIM:614080)
- PIGT: multiple congenital anomalies-hypotonia-seizures syndrome 3 (OMIM:615398); Intellectual disability-seizures-hypophosphatasia-ophthalmic-skeletal anomalies syndrome (ORPHA:369837, occasional)
- PIGU: glycosylphosphatidylinositol biosynthesis defect 21 (OMIM:618590, 1/5)
- PIK3R1 (phosphoinositide-3-kinase regulatory subunit 1): SHORT syndrome (OMIM:269880, 18/18)
- PITX1: clubfoot (OMIM:119800, 1/3)
- PKHD1: Autosomal recessive polycystic kidney disease (ORPHA:731, very rare)
- PLAA (phospholipase A2 activating protein): neurodevelopmental disorder with progressive microcephaly, spasticity, and brain anomalies (OMIM:617527, 3/7)
- PLAAT3: lipodystrophy, familial partial, type 9 (OMIM:620683, 1/7)
- PLAG1: Silver-Russell syndrome due to a point mutation (ORPHA:397590, frequent)
- PLCB4: auriculocondylar syndrome 2 (OMIM:614669, 2/20)
- PLCH1: holoprosencephaly 14 (OMIM:619895, 1/4)
- PLOD3: bone fragility with contractures, arterial rupture, and deafness (OMIM:612394, 2/2)
- PLVAP: diarrhea 10, protein-losing enteropathy type (OMIM:618183, 1/1)
- PLXND1: congenital heart defects, multiple types, 9 (OMIM:620294, 1/4)
- POC1A: short stature-onychodysplasia-facial dysmorphism-hypotrichosis syndrome (OMIM:614813, 5/5)
- POGZ: intellectual disability-microcephaly-strabismus-behavioral abnormalities syndrome (OMIM:616364, 6/19)
- POLE: intrauterine growth retardation, metaphyseal dysplasia, adrenal hypoplasia congenita, genital anomalies, and immunodeficiency (OMIM:618336, 1/15); IMAGe syndrome (ORPHA:85173, very frequent)
- POLR1A: acrofacial dysostosis Cincinnati type (OMIM:616462, 6/17)
- POLR3A: Wiedemann-Rautenstrauch syndrome (OMIM:264090, 7/7); Wiedemann-Rautenstrauch syndrome (ORPHA:3455, frequent)
- POMGNT1 (protein O-linked mannose N-acetylglucosaminyltransferase 1 (beta 1,2-)): Walker-Warburg syndrome (ORPHA:899, occasional)
- POMGNT2: Walker-Warburg syndrome (ORPHA:899, occasional)
- POMK: Walker-Warburg syndrome (ORPHA:899, occasional)
- POMT1: muscular dystrophy-dystroglycanopathy (congenital with brain and eye anomalies), type A1 (OMIM:236670, 1/2); Walker-Warburg syndrome (ORPHA:899, occasional)

Identifier: HP:0000369
Synonyms: Low set ears; Low-set pinnae; Lowset ears; Melotia
Parent terms: is a Abnormal location of ears
